Organism: Homo sapiens
Source: miEAA, NPInter mature

microRNAs (48):
- hsa-miR-126-3p
- hsa-miR-130a-3p
- hsa-miR-145-3p
- hsa-miR-148a-3p
- hsa-miR-153-3p
- hsa-miR-15a-3p
- hsa-miR-15b-3p
- hsa-miR-16-1-3p
- hsa-miR-181a-3p
- hsa-miR-181b-5p
- hsa-miR-181c-3p
- hsa-miR-181d-5p
- hsa-miR-186-3p
- hsa-miR-18a-3p
- hsa-miR-18b-3p
- hsa-miR-195-3p
- hsa-miR-199a-3p
- hsa-miR-19a-3p
- hsa-miR-19b-1-5p
- hsa-miR-224-3p
- hsa-miR-23a-3p
- hsa-miR-23b-3p
- hsa-miR-23c
- hsa-miR-3168
- hsa-miR-32-3p
- hsa-miR-363-3p
- hsa-miR-367-3p
- hsa-miR-369-3p
- hsa-miR-376a-5p
- hsa-miR-376b-3p
- hsa-miR-424-3p
- hsa-miR-4262
- hsa-miR-448
- hsa-miR-466
- hsa-miR-497-3p
- hsa-miR-5195-3p
- hsa-miR-545-3p
- hsa-miR-548p
- hsa-miR-568
- hsa-miR-570-3p
- hsa-miR-576-3p
- hsa-miR-589-3p
- hsa-miR-628-3p
- hsa-miR-645
- hsa-miR-656-3p
- hsa-miR-668-3p
- hsa-miR-6838-5p
- hsa-miR-892b

microRNA set: RAB11FIP2
